# MP_ABNORMAL_SEIZURE_RESPONSE_TO_ELECTRICAL_STIMULATION

Organism: Mus musculus
Source: MSigDB 2026.2.Mm, Mammalian Phenotype Ontology

anomaly in the seizure activity response that is brought about by high or low frequency electrical stimulation

Members (32):
Hexb, Gnao1, Htr7, Kcnq2, Szt2, Ap3m2, Atp1a3, Prickle2, Kcnq3, Crem, Gnb1, Slc32a1, Prickle1, Tmem151b, Fcgr2b, Kcnt1, Apoe, Akt3, Dnm1, Slc1a3, Syn1, Fgf13, Fosb, Hrh2, St3gal4,
Celf4, Scn1a, Hnrnpu, Nhlrc1, Grin2a, Gfra2, Scn9a

Exact source: MP:0001650
